Organism: Drosophila melanogaster
Source: FlyBase gene groups

Rna exonucleases (XRNASE) (21):
Snp CG11980 pcm PNPase Rexo5 PAN2 CG31759 twin Dis3l2 Dis3 PolrMT cu Nbr Exd2 Rai1 Rat1 CG16790 Cpsf73 Pop2 Rrp6 CG10214

Rna endonucleases (ERNASE) (49):
- IntS11 (Integrator 11)
- Tengl1 (Testis EndoG-Like 1)
- EndoU (Endoribonuclease U-specific)
- Tengl3 (Testis EndoG-Like 3)
- aub (aubergine)
- Dcr-2 (Dicer-2)
- zuc (zucchini)
- Dis3 (Dis3)
- mldr (mulder)
- CG12917 (uncharacterized protein)
- RNASEK (Ribonuclease kappa)
- Regnase-1 (Regnase 1)
- Smg6 (Smg6)
- ldbr (lariat debranching enzyme)
- Clp (Clipper)
- Trax (Translin associated factor X)
- AGO2 (Argonaute 2)
- AGO1 (Argonaute-1)
- RNaseZ (Ribonuclease Z)
- Swt1 (Swt1 RNA endoribonuclease)
- CG14118 (uncharacterized protein)
- Cpsf73 (Cleavage and polyadenylation specificity factor 73)
- CG13690 (uncharacterized protein)
- CG32075 (uncharacterized protein)
- CG2972 (uncharacterized protein)
- Sid (Stress induced DNase)
- Tengl2 (Testis EndoG-Like 2)
- Ire1 (Inositol-requiring enzyme-1)
- Tengl4 (Testis EndoG-Like 4)
- drosha (drosha)
- CG11269 (uncharacterized protein)
- CG33346 (uncharacterized protein)
- CG14062 (uncharacterized protein)
- CG14120 (uncharacterized protein)
- piwi (P-element induced wimpy testis)
- EndoG (Endonuclease G)
- CG12375 (uncharacterized protein)
- CG2145 (uncharacterized protein)
- rnh1 (ribonuclease H1)
- CG9117 (uncharacterized protein)
- RNaseP:RNA (Ribonuclease P RNA)
- RNaseMRP:RNA (Ribonuclease MRP RNA)
- CG3819 (uncharacterized protein)
- Fen1 (Flap endonuclease 1)
- AGO3 (Argonaute 3)
- Dcr-1 (Dicer-1)
- CG42360 (uncharacterized protein)
- Rtc1 (Rtc1)
- CG6839 (uncharacterized protein)

Gene group: Rna nucleases (RNASE)
Identifier: FBgg0001471
Parent terms: subgroup of Nucleases (hydrolytic mechanism) (NASE)
Child terms with annotated genes: Rna exonucleases (XRNASE) (21); Rna endonucleases (ERNASE) (49)
